histone H2AK127 ubiquitin ligase activity
Homo sapiens, Gene Ontology annotations

Catalysis of the transfer of a ubiquitin molecule to histone 2A at the lysine-127 residue.

Identifier: GO:0140863
Synonyms: histone H2A-K127 ubiquitin ligase activity; histone ubiquitin ligase activity (H2A-K127 specific)
Parent terms: is a histone H2A ubiquitin ligase activity
Aspect: molecular function
Evidence codes: TAS traceable author statement

Genes annotated directly (2):
- BARD1 (BRCA1 associated RING domain 1): enables, TAS PMID:35351360
- BRCA1 (BRCA1 DNA repair associated): enables, TAS PMID:35351360
